Relations of Homo sapiens ERCC6L2 in MSigDB transcription factor motif sets, through Pathway Commons

ERCC6L2 has its expression controlled by ATF3; MEIS1; NR3C1.